# RPS27A

Organism: Homo sapiens
Source: miEAA, miRTarBase mature

microRNAs (45):
hsa-miR-106a-3p hsa-miR-106a-5p hsa-miR-106b-5p hsa-miR-1277-5p hsa-miR-130a-3p hsa-miR-130b-3p hsa-miR-17-5p hsa-miR-190a-3p hsa-miR-20a-5p hsa-miR-20b-5p hsa-miR-23b-3p hsa-miR-2681-5p hsa-miR-26a-5p hsa-miR-301a-3p hsa-miR-301b-3p hsa-miR-30b-5p hsa-miR-30c-5p hsa-miR-3666 hsa-miR-4295 hsa-miR-450a-1-3p hsa-miR-454-3p hsa-miR-4649-3p hsa-miR-4722-5p hsa-miR-4756-3p hsa-miR-4768-3p
hsa-miR-4797-5p hsa-miR-488-3p hsa-miR-5011-5p hsa-miR-510-3p hsa-miR-519a-3p hsa-miR-519b-3p hsa-miR-519c-3p hsa-miR-519d-3p hsa-miR-526b-3p hsa-miR-5681a hsa-miR-578 hsa-miR-643 hsa-miR-651-3p hsa-miR-653-5p hsa-miR-665 hsa-miR-6716-5p hsa-miR-6730-5p hsa-miR-6885-3p hsa-miR-7160-5p hsa-miR-93-5p
